# Trp53i11

Organism: Mus musculus
Source: miEAA, miRTarBase mature

microRNAs (17):
- mmu-miR-210-3p
- mmu-miR-342-3p
- mmu-miR-34b-5p
- mmu-miR-377-3p
- mmu-miR-425-5p
- mmu-miR-466d-5p
- mmu-miR-466f
- mmu-miR-466h-5p
- mmu-miR-466i-5p
- mmu-miR-466j
- mmu-miR-466k
- mmu-miR-466l-5p
- mmu-miR-466m-5p
- mmu-miR-466n-5p
- mmu-miR-541-5p
- mmu-miR-669m-5p
- mmu-miR-758-3p
